Organism: Macaca mulatta
Source: Gene Ontology annotations
Aspect: biological process
Evidence codes: IEA electronic annotation

Genes annotated directly (1):
- WRAP53 (WD repeat containing antisense to TP53): involved in, IEA

GO term: protein localization to Cajal body
A process in which a protein is transported to, or maintained in, a location within a Cajal body.
Identifier: GO:1904867
Synonyms: protein localisation in Cajal body; protein localisation to Cajal body; protein localization in Cajal body
Parent terms: is a protein localization to nuclear body
